upadacitinib
Homo sapiens, DrugCentral

Targets (4):
- JAK2 (Janus kinase 2): inhibitor; mechanism of action; pIC50 6.92; kinase
- JAK1 (Janus kinase 1): inhibitor; mechanism of action; pIC50 7.33; kinase
- JAK3 (Janus kinase 3): inhibitor; mechanism of action; pIC50 5.63; kinase
- TYK2 (tyrosine kinase 2): inhibitor; pIC50 5.33; kinase
